# DRAP1 (DR1 associated protein 1) (part 2 of 3)

Organism: Homo sapiens
Source: TFLink, small- and large-scale evidence

Targets, continued:
GSN, GSPT1, GSR, GSS, GSTA4, GSTCD, GSTK1, GSTM2, GSTM3, GSTO1, GSTZ1, GTF2A1, GTF2A2, GTF2B, GTF2E1, GTF2E2, GTF2F2, GTF2H1, GTF2H2C, GTF2H3, GTF2H4, GTF2H5, GTF2I, GTF3A, GTF3C1,
GTF3C3, GTF3C5, GTF3C6, GTPBP1, GTPBP10, GTPBP2, GTPBP3, GTPBP4, GTPBP6, GTPBP8, GTSE1, GUCA2B, GUCY1A2, GUF1, GUK1, GUSB, GVQW3, GXYLT1, GYG1, GYS1, GZF1, H1-0, H1-10, H1-2, H1-4,
H1-5, H2AC11, H2AC14, H2AC20, H2AC21, H2AC4, H2AC6, H2AC7, H2AJ, H2AX, H2AZ1, H2AZ2, H2BC11, H2BC13, H2BC14, H2BC15, H2BC17, H2BC18, H2BC21, H2BC3, H2BC4, H2BC5, H3-3A, H3C1, H3C15,
H4C1, H6PD, HAAO, HABP4, HACD1, HACD2, HACE1, HACL1, HACL2, HADH, HADHA, HADHB, HAGH, HAL, HAP1, HAPLN1, HARBI1, HARS1, HARS2, HAS3, HASPIN, HAT1, HAUS1, HAUS3, HAUS4,
HAUS5, HAUS6, HAUS8, HAVCR1, HAVCR2, HAX1, HBEGF, HBP1, HBS1L, HCAR1, HCAR3, HCCS, HCFC2, HCN3, HDAC1, HDAC10, HDAC11, HDAC2, HDAC4, HDAC5, HDAC6, HDAC7, HDGF, HDGFL2, HDHD2,
HDHD3, HDIP1, HDLBP, HEATR4, HEATR5A, HEATR5B, HEBP1, HEBP2, HECTD1, HECTD3, HECTD4, HELB, HELLS, HELQ, HELZ, HELZ2, HEMK1, HEMK2, HEPACAM, HERC1, HERC3, HERC4, HERPUD1, HERPUD2, HES1,
HES4, HES6, HEXA, HEXB, HEXIM1, HEXIM2, HEY1, HEY2, HGD, HGFAC, HGH1, HGS, HGSNAT, HHATL, HHEX, HIBADH, HIBCH, HIC2, HID1, HIF1A, HIF1AN, HIGD1A, HIGD2A, HIGD2B, HIKESHI,
HILPDA, HINFP, HINT1, HINT2, HINT3, HIP1, HIPK1, HIRA, HIRIP3, HIVEP1, HIVEP2, HIVEP3, HJURP, HK2, HKDC1, HLA-A, HLA-C, HLA-DMA, HLCS, HLF, HLTF, HM13, HMCES, HMG20B, HMGA1,
HMGA2, HMGB1, HMGB2, HMGB3, HMGCL, HMGCR, HMGCS1, HMGN1, HMGN2, HMGN3, HMGN4, HMGXB3, HMGXB4, HMMR, HMOX1, HMOX2, HNF1A, HNF1B, HNF4A, HNF4G, HNMT, HNRNPA0, HNRNPA1, HNRNPA2B1, HNRNPA3,
HNRNPAB, HNRNPC, HNRNPD, HNRNPDL, HNRNPF, HNRNPH1, HNRNPH2, HNRNPH3, HNRNPK, HNRNPL, HNRNPLL, HNRNPM, HNRNPR, HNRNPU, HNRNPUL1, HNRNPUL2, HNRNPUL2-BSCL2, HOGA1, HOMER1, HOMER2, HOOK1, HOOK2, HOOK3, HOXA4, HOXA5,
HOXA6, HOXD1, HP, HP1BP3, HPCAL1, HPD, HPF1, HPN, HPR, HPS3, HPS4, HPS5, HRAS, HRC, HRH3, HS2ST1, HS3ST2, HS3ST3B1, HS6ST1, HSBP1, HSBP1L1, HSCB, HSD11B1L, HSD11B2, HSD17B10,
HSD17B11, HSD17B12, HSD17B2, HSD17B6, HSD17B7, HSD17B8, HSD3B7, HSDL2, HSF1, HSF2, HSF2BP, HSF4, HSP90AA1, HSP90AB1, HSP90B1, HSPA13, HSPA14, HSPA1A, HSPA1B, HSPA1L, HSPA2, HSPA4, HSPA5, HSPA8, HSPA9,
HSPB1, HSPB6, HSPB7, HSPB9, HSPBAP1, HSPBP1, HSPD1, HSPE1, HSPE1-MOB4, HSPG2, HSPH1, HTD2, HTR1A, HTR5A, HTRA2, HTT, HUS1, HUWE1, HYAL1, HYAL2, HYAL3, HYCC1, HYOU1, HYPK, IARS1,
IBA57, IBTK, ICAM1, ICAM2, ICAM3, ICE1, ICE2, ID1, ID2, ID3, IDE, IDH1, IDH3A, IDH3B, IDH3G, IDI1, IDS, IDUA, IER2, IER3, IER3IP1, IER5, IER5L, IFFO1, IFFO2,
IFI27L1, IFI30, IFI35, IFI6, IFIT1, IFITM2, IFITM3, IFNAR1, IFNGR1, IFRD1, IFRD2, IFT122, IFT140, IFT172, IFT20, IFT25, IFT46, IFT52, IFT56, IFT57, IFT74, IFT80, IFT88, IFTAP, IGBP1,
IGDCC3, IGF2, IGF2BP2, IGF2BP3, IGFBP1, IGFBP3, IGFBP4, IGFBP6, IGFL4, IGFLR1, IGHMBP2, IGLV1-36, IGLV1-47, IGSF23, IGSF8, IK, IKBKB, IKBKG, IKZF3, IKZF4, IKZF5, IL11RA, IL13RA1, IL17D, IL17RA,
IL17RB, IL17RC, IL1R1, IL1R2, IL1RAP, IL1RN, IL22RA1, IL23A, IL32, IL34, IL4I1, IL4R, IL5, IL5RA, IL6R, IL6ST, ILF2, ILF3, ILK, ILKAP, ILRUN, IMMP1L, IMMP2L, IMP3, IMP4,
IMPA1, IMPA2, IMPACT, IMPDH1, IMPDH2, INAFM1, INCA1, INCENP, ING1, ING2, ING3, ING4, ING5, INHBA, INHBE, INIP, INKA2, INO80, INO80B, INO80B-WBP1, INO80C, INO80D, INO80E, INPP4A, INPP5A,
INPP5B, INPP5D, INPP5F, INPP5J, INPP5K, INPPL1, INSIG2, INSR, INTS1, INTS10, INTS12, INTS13, INTS14, INTS15, INTS2, INTS3, INTS4, INTS5, INTS6, INTS8, INVS, IP6K1, IP6K2, IPMK, IPO11,
IPO13, IPO7, IPO8, IPO9, IPPK, IQCB1, IQCC, IQCE, IQCH, IQCK, IQGAP1, IQGAP2, IQGAP3, IQSEC1, IRAK2, IRAK4, IRF1, IRF2, IRF2BP1, IRF2BP2, IRF2BPL, IRF3, IRF9, IRGQ, IRS1,
ISCA1, ISCA2, ISCU, ISG15, ISG20, ISL2, ISLR2, ISM2, ISOC2, IST1, ITCH, ITFG1, ITFG2, ITGA1, ITGA2, ITGA6, ITGA9, ITGAE, ITGAL, ITGAV, ITGB1, ITGB1BP1, ITGB5, ITIH1, ITIH2,
ITIH3, ITK, ITM2B, ITPA, ITPKA, ITPKC, ITPR1, ITPR2, ITPRIP, ITPRIPL2, ITSN1, IVD, IZUMO4, JADE1, JADE2, JADE3, JAG1, JAGN1, JAK3, JAM3, JARID2, JDP2, JKAMP, JMJD1C, JMJD4,
JMJD6, JOSD1, JPT1, JPT2, JRK, JRKL, JSRP1, JTB, JUNB, JUND, JUP, KALRN, KANK3, KANK4, KANSL1, KANSL1L, KANSL2, KANSL3, KANTR, KARS1, KAT2A, KAT5, KAT6A, KAT6B, KAT7,
KAT8, KATNA1, KATNAL2, KATNB1, KATNBL1, KATNIP, KAZALD1, KBTBD2, KBTBD3, KBTBD4, KBTBD6, KBTBD7, KBTBD8, KCNAB2, KCNB1, KCNC1, KCNC3, KCNE3, KCNH6, KCNK12, KCNQ2, KCTD10, KCTD11, KCTD13, KCTD14,
KCTD16, KCTD18, KCTD2, KCTD20, KCTD3, KCTD5, KCTD6, KCTD7, KCTD9, KDELR1, KDELR2, KDM1A, KDM1B, KDM2A, KDM2B, KDM3A, KDM3B, KDM4A, KDM4B, KDM4C, KDM4D, KDM5B, KDM5C, KDM5D, KDM6A,
KDM6B, KDM7A, KDM8, KDSR, KEAP1, KGD4, KHDC4, KHDRBS1, KHDRBS3, KHK, KHNYN, KHSRP, KIAA0513, KIAA0586, KIAA0753, KIAA1143, KIAA1191, KIAA1217, KIAA1586, KIAA1671, KIAA2013, KICS2, KIDINS220, KIF11, KIF12,
KIF14, KIF15, KIF16B, KIF18A, KIF18B, KIF1B, KIF1C, KIF20A, KIF20B, KIF21A, KIF21B, KIF22, KIF27, KIF2A, KIF2C, KIF4A, KIF5B, KIF7, KIF9, KIFAP3, KIFBP, KIFC1, KIFC2, KIFC3, KIN,
KISS1R, KITLG, KIZ, KLB, KLC1, KLC4, KLF10, KLF11, KLF13, KLF16, KLF3, KLF6, KLF7, KLHDC1, KLHDC10, KLHDC2, KLHDC3, KLHDC4, KLHDC7A, KLHL11, KLHL12, KLHL18, KLHL20, KLHL21, KLHL24,
KLHL25, KLHL26, KLHL27, KLHL28, KLHL38, KLHL5, KLHL7, KLLN, KLRG1, KMT2D, KMT2E, KMT5A, KMT5B, KMT5C, KNL1, KNOP1, KNTC1, KPNA2, KPNA3, KPNA4, KPNA5, KPNA6, KPNB1, KPTN, KRABD2,
KRABD3, KRABD4, KRABD5, KRAS, KRCC1, KRI1, KRIT1, KRR1, KRT10, KRT10-AS1, KRT18, KRT19, KRT23, KRT8, KRTAP5-5, KRTAP5-7, KSR1, KTI12, KTN1, KXD1, KYAT1, KYAT3, KYNU, L2HGDH, L3HYPDH,
L3MBTL1, L3MBTL2, LACC1, LACTB2, LAD1, LAMB1, LAMB2, LAMP1, LAMP2, LAMTOR1, LAMTOR2, LAMTOR4, LAMTOR5, LANCL1, LANCL2, LAP3, LAPTM4A, LAPTM4B, LARGE1, LARP1, LARP1B, LARP4, LARP4B, LARS1, LARS2,
LASP1, LATS1, LATS2, LBHD1, LBR, LCA5, LCA5L, LCAT, LCMT2, LCN15, LCORL, LDAH, LDB1, LDHA, LDHD, LDLR, LDLRAD1, LDLRAD4, LEAP2, LEMD2, LEMD3, LENG1, LENG8, LEO1, LETM1,
LETM2, LETMD1, LFNG, LGALS1, LGALS2, LGALS3, LGALS3BP, LGALS8, LGALSL, LGMN, LGR4, LGR5, LHFPL2, LHFPL5, LHPP, LHX6, LIAS, LIAT1, LIF, LIFR, LIG1, LIG3, LIG4, LIME1, LIMK2,
LIMS1, LIN28B, LIN37, LIN52, LIN54, LIN7C, LIN9, LIPA, LIPC, LIPG, LIPT1, LIPT2, LIX1L, LLGL1, LLGL2, LLPH, LMAN1, LMAN1L, LMAN2, LMAN2L, LMBR1, LMBR1L, LMBRD1, LMBRD2, LMCD1,
LMF1, LMF2, LMLN, LMNA, LMNTD2, LMO4, LMO7, LMTK2, LNP1, LNPK, LNX2, LOC102724159, LOC441493, LOC730098, LONP1, LONRF1, LONRF3, LOX, LPAR6, LPCAT1, LPCAT2, LPCAT3, LPIN1, LPIN2, LPIN3,
LPP, LPXN, LRAT, LRATD1, LRATD2, LRCH3, LRCH4, LRFN3, LRFN4, LRG1, LRIF1, LRIG2, LRMDA, LRP1, LRP10, LRP11, LRP12, LRP2BP, LRP3, LRP4, LRP6, LRPAP1, LRPPRC, LRR1, LRRC1,
LRRC20, LRRC23, LRRC27, LRRC28, LRRC37A3, LRRC40, LRRC41, LRRC42, LRRC45, LRRC46, LRRC47, LRRC4C, LRRC56, LRRC58, LRRC59, LRRC61, LRRC71, LRRC75B, LRRC8A, LRRC8B, LRRC8D, LRRC8E, LRRD1, LRRFIP2, LRRIQ3,
LRRTM3, LRSAM1, LRTOMT, LRWD1, LSM1, LSM10, LSM11, LSM12, LSM14A, LSM14B, LSM2, LSM4, LSM5, LSM7, LSM8, LSP1, LSR, LSS, LTA4H, LTAP1, LTB4R2, LTBP3, LTBR, LTO1, LTV1,
LUC7L, LUC7L2, LUC7L3, LURAP1L, LUZP1, LY6G5C, LYAR, LYNX1, LYPD5, LYPLA1, LYPLA2, LYPLAL1, LYRM1, LYRM2, LYRM7, LYSET, LYSMD1, LYSMD3, LYSMD4, LYST, LYZ, LZTR1, LZTS2, LZTS3, M6PR,
MAB21L3, MACIR, MACO1, MACROD1, MACROH2A1, MAD1L1, MAD2L1BP, MADD, MAEA, MAF1, MAFA, MAFB, MAFF, MAFG, MAG, MAGED1, MAGEF1, MAGI1, MAGI2, MAGI3, MAGOHB, MAGT1, MAIP1, MAK, MAK16,
MALSU1, MALT1, MAML1, MAML3, MAN1A1, MAN1A2, MAN1B1, MAN2A1, MAN2A2, MAN2B1, MAN2B2, MAN2C1, MANBA, MANBAL, MANF, MANSC1, MAOA, MAOB, MAP1A, MAP1B, MAP1LC3B, MAP1S, MAP2K1, MAP2K2, MAP2K3,
MAP2K4, MAP2K7, MAP3K1, MAP3K11, MAP3K13, MAP3K14, MAP3K15, MAP3K2, MAP3K3, MAP3K7, MAP3K8, MAP3K9, MAP4, MAP4K1, MAP4K3, MAP4K4, MAP4K5, MAP7D1, MAPDA, MAPK1, MAPK11, MAPK13, MAPK14, MAPK1IP1L, MAPK3,
MAPK6, MAPK7, MAPK8, MAPK8IP2, MAPK8IP3, MAPKAP1, MAPKAPK3, MAPKAPK5, MAPKBP1, MAPRE1, MAPRE2, MARCHF3, MARCHF4, MARCHF5, MARCHF6, MARCHF7, MARCHF8, MARCHF9, MARCKS, MARCKSL1, MARF1, MARK3, MARK4, MARS1, MARS2,
MARVELD2, MASP1, MASP2, MAST1, MAST3, MAST4, MASTL, MAT1A, MAT2A, MAT2B, MATCAP1, MATCAP2, MATK, MATR3, MAU2, MAVS, MAX, MAZ, MBD1, MBD2, MBD3, MBD4, MBD5, MBD6, MBIP,
MBL2, MBLAC1, MBLAC2, MBNL1, MBNL2, MBNL3, MBOAT7, MBP, MBTPS1, MBTPS2, MC5R, MCAM, MCAT, MCCC1, MCCC2, MCEE, MCF2L, MCFD2, MCL1, MCM2, MCM3, MCM3AP, MCM4, MCM5, MCM6,
MCM8, MCM9, MCMBP, MCOLN1, MCRIP1, MCRIP2, MCRS1, MCU, MCUB, MDC1, MDH1, MDH1B, MDH2, MDM2, MDM4, MDN1, MDP1, MEA1, MEAF6, MEAK7, MECP2, MECR, MED1, MED10, MED12,
MED13, MED14, MED15, MED16, MED17, MED18, MED21, MED22, MED23, MED24, MED26, MED28, MED29, MED30, MED31, MED4, MED6, MED7, MED8, MED9, MEF2A, MEF2B, MEF2D, MEGF8, MEGF9,
MEIG1, MEIS1, MEIS2, MELK, MELTF, MEMO1, MEN1, MEPCE, MERTK, MESD, METAP1, METAP1D, METAP2, METRN, METTL13, METTL14, METTL15, METTL16, METTL17, METTL18, METTL21A, METTL22, METTL23, METTL26, METTL27,
METTL2A, METTL2B, METTL3, METTL4, METTL6, METTL8, METTL9, MEX3C, MEX3D, MFAP1, MFAP3, MFF, MFGE8, MFN1, MFN2, MFSD1, MFSD11, MFSD12, MFSD2A, MGA, MGAT1, MGAT2, MGAT4A, MGAT4B, MGAT5,
MGME1, MGRN1, MGST1, MGST2, MGST3, MIA2, MIA3, MIB1, MIB2, MICAL3, MICALL2, MICB, MICOS10, MICOS10-NBL1, MICOS13, MICU1, MICU2, MID1IP1, MIDEAS, MIDN, MIEF1, MIEF2, MIEN1, MIER2, MIER3,
MIF, MIF4GD, MIGA1, MIGA2, MIIP, MIMS2, MINDY1, MINDY2, MINDY3, MINK1, MINPP1, MIOS, MIR1915HG, MIS18A, MIS18BP1, MISFA, MITD1, MIX23, MIXL1, MKKS, MKLN1, MKNK1, MKNK2, MKRN1, MKS1,
MLEC, MLF2, MLH1, MLH3, MLLT1, MLLT10, MLLT3, MLX, MLXIP, MLXIPL, MMACHC, MMADHC, MMP14, MMP15, MMS19, MMUT, MNAT1, MNMIP1, MNS1, MNT, MNX1, MOAP1, MOB1A, MOB1B, MOB3A,
MOB4, MOCOS, MOCS1, MOCS2, MOCS3, MOGAT1, MOGAT3, MOGS, MOK, MON1A, MON1B, MON2, MORC2, MORC3, MORF4L1, MORF4L2, MORN1, MORN2, MORN4, MORN5, MOSPD1, MPC1, MPC2, MPDU1, MPG,
MPHOSPH10, MPHOSPH8, MPHOSPH9, MPI, MPLKIP, MPND, MPPE1, MPST, MPV17, MPV17L, MPV17L2, MPZ, MPZL1, MPZL2, MPZL3, MRE11, MREG, MRFAP1, MRFAP1L1, MRGBP, MRI1, MRM1, MRM2, MRM3, MRNIP,
MROH1, MROH8, MRPL1, MRPL10, MRPL11, MRPL12, MRPL13, MRPL14, MRPL15, MRPL16, MRPL17, MRPL18, MRPL19, MRPL2, MRPL20, MRPL21, MRPL22, MRPL24, MRPL27, MRPL28, MRPL3, MRPL30, MRPL32, MRPL33, MRPL34,
MRPL35, MRPL36, MRPL37, MRPL39, MRPL40, MRPL42, MRPL43, MRPL44, MRPL45, MRPL46, MRPL47, MRPL49, MRPL50, MRPL51, MRPL52, MRPL53, MRPL55, MRPL57, MRPL58, MRPL9, MRPS10, MRPS12, MRPS14, MRPS15, MRPS16,
MRPS17, MRPS18B, MRPS18C, MRPS2, MRPS21, MRPS23, MRPS24, MRPS25, MRPS26, MRPS27, MRPS28, MRPS31, MRPS33, MRPS34, MRPS35, MRPS6, MRPS7, MRPS9, MRRF, MRS2, MRTFA, MRTFB, MRTO4, MSANTD2, MSANTD3,
MSH2, MSH3, MSH5, MSL1, MSL2, MSMO1, MSRA, MSRB1, MSRB2, MST1, MST1R, MSTO1, MSX1, MT1A, MT1E, MT1G, MT1X, MT2A, MTA1, MTA2, MTA3, MTAP, MTARC1, MTARC2, MTBP,
MTCH1, MTCL2, MTCP1, MTDH, MTERF1, MTERF2, MTERF3, MTERF4, MTF1, MTF2, MTFMT, MTFP1, MTFR1, MTFR1L, MTFR2, MTG1, MTG2, MTHFD1L, MTHFD2, MTHFD2L, MTHFR, MTHFS, MTHFSD, MTIF2, MTIF3,
MTLN, MTMR12, MTMR14, MTMR2, MTMR4, MTNAP1, MTO1, MTOR, MTR, MTRES1, MTREX, MTRF1L, MTRFR, MTRR, MTSS1, MTSS2, MTTP, MTUS1, MTX1, MTX2, MTX3, MUC1, MUS81, MUTYH, MVB12A,
MVB12B, MVD, MVP, MXD1, MXD4, MXI1, MXRA8, MYADM, MYBBP1A, MYBL1, MYC, MYCBP, MYCBP2, MYCL, MYDGF, MYG1, MYH10, MYH9, MYL12A, MYL12B, MYL5, MYL6, MYL6B, MYLIP, MYNN,
MYO15B, MYO18A, MYO19, MYO1B, MYO1C, MYO1E, MYO5C, MYO6, MYO7A, MYO9B, MYOM1, MYOM3, MYORG, MYPOP, MYSM1, MZT1, MZT2A, MZT2B, N4BP1, N4BP2L1, N4BP2L2, NAA15, NAA16, NAA25, NAA30,
NAA35, NAA38, NAA40, NAA60, NAA80, NAAA, NAALAD2, NAB1, NAB2, NABP1, NABP2, NACA, NACC1, NADK2, NADSYN1, NAE1, NAF1, NAGA, NAGK, NAGLU, NAGS, NAIF1, NALF2, NAMPT, NANOS1,
NANP, NANS, NAP1L1, NAP1L4, NAPA, NAPB, NAPG, NARF, NARS1, NARS2, NASP, NAT1, NAT10, NAT8, NAT9, NATD1, NAXD, NBEAL1, NBEAL2, NBN, NBPF1, NBPF11, NBPF15, NBPF19, NBPF3,
NBPF9, NBR1, NCAPD2, NCAPD3, NCAPG, NCAPG2, NCAPH2, NCBP1, NCBP2, NCBP2AS2, NCBP3, NCEH1, NCK1, NCKAP5L, NCOA2, NCOA3, NCOA4, NCOA5, NCOA6, NCOA7, NCOR1, NCSTN, NDC80, NDE1, NDEL1,
NDFIP2, NDOR1, NDRG1, NDRG4, NDST1, NDST2, NDUFA10, NDUFA12, NDUFA13, NDUFA2, NDUFA3, NDUFA5, NDUFA6, NDUFA7, NDUFA8, NDUFA9, NDUFAB1, NDUFAF1, NDUFAF2, NDUFAF3, NDUFAF4, NDUFAF5, NDUFAF6, NDUFAF7, NDUFB1,
NDUFB10, NDUFB11, NDUFB2, NDUFB4, NDUFB5, NDUFB6, NDUFB7, NDUFB9, NDUFC1, NDUFC2, NDUFC2-KCTD14, NDUFS1, NDUFS2, NDUFS3, NDUFS4, NDUFS5, NDUFS6, NDUFS7, NDUFS8, NDUFV1, NDUFV2, NDUFV3, NECAB3, NECAP1, NECAP2,
NECTIN1, NECTIN2, NECTIN3, NEDD1, NEDD4, NEDD4L, NEDD9, NEIL2, NEIL3, NEK10, NEK11, NEK2, NEK3, NEK4, NEK5, NEK7, NEK8, NELFA, NELFB, NELFCD, NELFE, NEMF, NEMP1, NEMP2, NES,
NET1, NEU1, NEU3, NEU4, NEURL2, NEURL3, NEURL4, NF1, NF2, NFAT5, NFATC2IP, NFATC3, NFATC4, NFE2L1, NFE2L2, NFIA, NFIB, NFIL3, NFIX, NFKB2, NFKBIA, NFKBIB, NFKBID, NFKBIE, NFKBIL1,
NFKBIZ, NFRKB, NFS1, NFU1, NFX1, NFXL1, NFYA, NFYB, NFYC, NGDN, NGEF, NGFR, NGLY1, NGRN, NHEJ1, NHERF1, NHERF2, NHLRC1, NHLRC3, NHP2, NHSL1, NICN1, NID1, NIF3L1, NIFK,
NINL, NIP7, NIPA2, NIPAL1, NIPAL3, NIPBL, NIPSNAP1, NIPSNAP2, NIPSNAP3A, NISCH, NIT2, NKAIN1, NKAIN4, NKAP, NKAPD1, NKD1, NKIRAS1, NKIRAS2, NKPD1, NKRF, NKTR, NKX3-1, NKX3-2, NKX6-3, NLGN2,
NLK, NLN, NLRC5, NLRP1, NLRP12, NMD3, NME1, NME2, NME6, NMNAT1, NMRAL1, NMRK1, NMT1, NMT2, NNT, NOA1, NOAZFP, NOB1, NOC2L, NOC3L, NOC4L, NOCT, NOL11, NOL12, NOL3,
NOL4L, NOL6, NOL7, NOL9, NOLC1, NOM1, NOMO1, NOMO2, NOMO3, NONO, NOP10, NOP14, NOP16, NOP2, NOP53, NOP56, NOP58, NOP9, NOPCHAP1, NOSIP, NOTCH2NLA, NOXA1, NOXO1, NPAS2, NPAT,
NPC1, NPC1L1, NPC2, NPDC1, NPHP3, NPHP4, NPIPB2, NPL, NPLOC4, NPM1, NPM2, NPM3, NPPB, NPPC, NPRL3, NPTN, NPTXR, NQO1, NQO2, NR0B2, NR1D1, NR1D2, NR1H2, NR1H3, NR1H4,
NR1I3, NR2C1, NR2C2, NR2C2AP, NR2F1, NR2F2, NR2F6, NR3C1, NR3C2, NR4A1, NR4A3, NR6A1, NRARP, NRBF2, NRBP1, NRDC, NRF1, NRIP1, NRL, NRM, NRP1, NRP2, NRSN2, NSA2, NSD2,
NSD3, NSDHL, NSG2, NSL1, NSMCE1, NSMCE2, NSMCE3, NSMCE4A, NSMF, NSRP1, NSUN2, NSUN3, NSUN4, NSUN5, NSUN6, NT5C, NT5C3A, NT5DC3, NTAN1, NTAQ1, NTHL1, NTMT1, NTNG2, NTPCR, NUAK2,
NUB1, NUBP2, NUBPL, NUCB1, NUCB2, NUCKS1, NUCLEOLIN, NUDC, NUDCD1, NUDCD2, NUDT1, NUDT13, NUDT16, NUDT16L1, NUDT18, NUDT19, NUDT2, NUDT21, NUDT22, NUDT3, NUDT4, NUDT4B, NUDT6, NUDT7, NUDT8,
NUDT9, NUF2, NUFIP1, NUFIP2, NUMA1, NUMB, NUP107, NUP133, NUP153, NUP160, NUP188, NUP205, NUP214, NUP35, NUP42, NUP43, NUP50, NUP54, NUP58, NUP62, NUP62CL, NUP85, NUP88, NUP93, NUP98,
NUPR1, NUS1, NUSAP1, NUTF2, NUTM1, NXF1, NXN, NXPE3, NXT1, NXT2, OAF, OARD1, OAS1, OAT, OAZ1, OAZ2, OAZ3, OBSCN-AS1, OBSL1, OCEL1, OCIAD1, OCLN, ODAD1, ODAD4, ODC1,
ODF2, OFD1, OGA, OGDH, OGDHL, OGFOD1, OGFOD2, OGFR, OGT, OIP5, OLA1, OLFM1, OLFM2, OMA1, ONECUT1, ONECUT2, OPA1, OPA3, OPLAH, OPN3, OPRM1, ORAI1, ORAI3, ORC1, ORC2,
ORC3, ORC4, ORC5, ORMDL1, ORMDL2, ORMDL3, OS9, OSBP2, OSBPL10, OSBPL11, OSBPL2, OSBPL7, OSBPL8, OSBPL9, OSCAR, OSER1, OSGEP, OSGEPL1, OSGIN1, OSMR, OSR2, OST4, OSTF1, OSTM1, OTOP2,
OTUB1, OTUB2, OTUD3, OTUD4, OTUD5, OTUD6B, OTUD7B, OTULIN, OTX1, OVCA2, OVGP1, OXA1L, OXLD1, OXNAD1, OXR1, OXSM, OXSR1, P2RX4, P2RX6, P2RX7, P3H1, P3H3, P4HA1, P4HA2, P4HB,
PA2G4, PAAF1, PAAT, PABIR1, PABIR2, PABIR3, PABPC1, PABPC4, PABPN1, PACC1, PACRG, PACRGL, PACSIN2, PACSIN3, PAF1, PAFAH1B2, PAFAH1B3, PAGR1, PAH, PAICS, PAIP2, PAIP2B, PAK1IP1, PAK2, PAK4,
PALB2, PALM2AKAP2, PALMD, PAM16, PAN2, PAN3, PANK1, PANK2, PANK3, PANK4, PANX1, PAPOLA, PAPOLG, PAPSS1, PAQR4, PAQR7, PAQR9, PARD6A, PARD6B, PARG, PARK7, PARL, PARN, PARP1, PARP11,
PARP14, PARP16, PARP2, PARP3, PARP9, PARS2, PASK, PATJ, PATL1, PATL2, PATZ1, PAXBP1, PBDC1, PBK, PBLD, PBRM1, PBX2, PBXIP1, PC, PCBD1, PCBD2, PCBP1, PCBP2, PCBP4, PCCA,
PCCB, PCDH9, PCDHB16, PCDHB2, PCDHB8, PCDHB9, PCDHGB4, PCED1A, PCF11, PCGF1, PCGF2, PCGF3, PCGF5, PCID2, PCIF1, PCK1, PCK2, PCLAF, PCMT1, PCMTD1, PCMTD2, PCNA, PCNP, PCNT, PCNX1,
PCNX3, PCNX4, PCP4L1, PCSK1, PCSK4, PCSK9, PCTP, PCYOX1, PCYT1A, PCYT2, PDAP1, PDCD10, PDCD11, PDCD2, PDCD2L, PDCD4, PDCD5, PDCD6, PDCD6IP, PDCD7, PDCL, PDCL3, PDE11A, PDE12, PDE4A,
PDE4C, PDE4D, PDE4DIP, PDE6D, PDE8A, PDF, PDGFB, PDGFRB, PDHA1, PDHB, PDHX, PDIA3, PDIA4, PDIA5, PDIA6, PDIK1L, PDK1, PDK2, PDK4, PDLIM1, PDLIM5, PDLIM7, PDP2, PDPR, PDRG1,
PDS5A, PDS5B, PDSS1, PDSS2, PDXDC1, PDXK, PDXP, PDZD11, PDZK1IP1, PEBP1, PECR, PEF1, PEG10, PEG3, PELI1, PELO, PELP1, PEMT, PEPD, PER1, PER2, PER3, PERP, PEX1, PEX10,
PEX11A, PEX11B, PEX12, PEX14, PEX16, PEX19, PEX2, PEX26, PEX3, PEX39, PEX5, PFAS, PFDN1, PFDN4, PFDN5, PFDN6, PFKFB2, PFKFB3, PFKFB4, PFN2, PGAM1, PGAM5, PGAP2, PGAP3, PGBD1,
PGBD2, PGBD3, PGBD4, PGBD5, PGC, PGD, PGF, PGGT1B, PGK1, PGLS, PGM1, PGM2, PGM2L1, PGM3, PGP, PGRMC1, PGRMC2, PGS1, PHACTR4, PHAF1, PHAX, PHB1, PHB2, PHC1, PHC3,
PHETA1, PHF1, PHF10, PHF11, PHF12, PHF13, PHF14, PHF20, PHF21A, PHF5A, PHF6, PHF7, PHF8, PHGDH, PHKA2, PHKB, PHKG2, PHLDA1, PHLDA3, PHLDB1, PHLDB2, PHLDB3, PHOSPHO1, PHPT1, PHRF1,
PHTF2, PHYH, PHYHD1, PHYHIPL, PHYKPL, PI4K2A, PI4KA, PI4KB, PIAS1, PIAS2, PIAS3, PIAS4, PIBF1, PICALM, PIDD1, PIERCE1, PIERCE2, PIEZO1, PIF1, PIGA, PIGB, PIGBOS1, PIGC, PIGF, PIGG,
PIGH, PIGK, PIGL, PIGM, PIGN, PIGP, PIGS, PIGT, PIGU, PIGV, PIGW, PIH1D1, PIH1D2, PIK3C2A, PIK3C2B, PIK3C3, PIK3CB, PIK3IP1, PIK3R1, PIK3R3, PIK3R4, PIKFYVE, PIM1, PIM2, PIM3,
PIMREG, PIN1, PIN4, PINK1, PINX1, PIP4K2B, PIP4P1, PIP4P2, PIP5K1A, PIP5K1B, PIP5K1C, PIPOX, PISD, PITHD1, PITPNA, PITPNB, PITPNC1, PITRM1, PITX3, PJA1, PJA2, PJVK, PKD1, PKD1L2, PKD2,
PKIB, PKIG, PKLR, PKM, PKMYT1, PKN2, PKNOX1, PKP3, PKP4, PLA2G15, PLA2G4C, PLA2G4D, PLA2G6, PLAC8, PLAG1, PLAGL2, PLAUR, PLBD2, PLCB1, PLCD1, PLCG1, PLCG2, PLCXD1, PLCXD2, PLD1,
PLD3, PLEC, PLEKHA3, PLEKHA6, PLEKHA7, PLEKHA8, PLEKHB1, PLEKHB2, PLEKHF2, PLEKHG2, PLEKHG5, PLEKHH1, PLEKHH3, PLEKHJ1, PLEKHM1, PLEKHM3, PLEKHO2, PLGRKT, PLIN2, PLIN3, PLIN4, PLIN5, PLK1, PLK2, PLK3,
PLK4, PLLP, PLOD1, PLOD2, PLOD3, PLPBP, PLPP1, PLPP3, PLPP5, PLPP6, PLPP7, PLPPR1, PLRG1, PLS1, PLS3, PLSCR1, PLSCR3, PLSCR4, PLTP, PLXDC1, PLXNB1, PLXNB2, PLXNB3, PLXND1, PMAIP1,
PMEL, PMF1, PML, PMM1, PMPCA, PMPCB, PMS1, PMS2, PNCK, PNISR, PNKD, PNKP, PNMA1, PNMT, PNN, PNO1, PNP, PNPLA2, PNPLA3, PNPLA4, PNPLA6, PNPLA8, PNPO, PNPT1, PNRC1,
PNRC2, POC1A, POC5, POFUT1, POFUT2, POFUT3, POFUT4, POGK, POGLUT1, POGLUT2, POGZ, POLA1, POLB, POLD1, POLD2, POLD3, POLD4, POLDIP2, POLDIP3, POLE, POLE2, POLE3, POLE4, POLG, POLG2,
POLH, POLI, POLK, POLL, POLM, POLN, POLQ, POLR1A, POLR1C, POLR1D, POLR1E, POLR1F, POLR1G, POLR1H, POLR2A, POLR2B, POLR2C, POLR2E, POLR2F, POLR2G, POLR2H, POLR2I, POLR2J, POLR2J3, POLR2K,
POLR2L, POLR2M, POLR3C, POLR3D, POLR3E, POLR3G, POLR3GL, POLR3H, POLR3K, POLRMT, POM121, POM121L2, POMK, POMP, POMT1, POMT2, PON2, POP1, POP4, POP5, POP7, POR, POT1, POTEF, POU2AF1,
POU2AF3, POU2F1, POU2F2, POU4F1, POU6F2, PPA1, PPA2, PPAN, PPARD, PPARG, PPARGC1A, PPAT, PPCDC, PPCS, PPDPF, PPEF1, PPFIA3, PPFIBP1, PPFIBP2, PPHLN1, PPIA, PPIB, PPID, PPIF, PPIH,
PPIL1, PPIL2, PPIL3, PPIL4, PPIP5K2, PPL, PPM1A, PPM1D, PPM1G, PPM1H, PPM1J, PPM1K, PPM1M, PPM1N, PPME1, PPOX, PPP1CA, PPP1CB, PPP1CC, PPP1R10, PPP1R12A, PPP1R12B, PPP1R12C, PPP1R13B, PPP1R13L,
PPP1R14B, PPP1R15A, PPP1R15B, PPP1R16A, PPP1R2, PPP1R21, PPP1R35, PPP1R37, PPP1R3C, PPP1R3D, PPP1R3E, PPP1R3F, PPP1R7, PPP1R8, PPP1R9A, PPP2CA, PPP2CB, PPP2R1A, PPP2R1B, PPP2R2A, PPP2R3B, PPP2R3C, PPP2R5A, PPP2R5B, PPP2R5C,
PPP2R5D, PPP2R5E, PPP3CA, PPP3R1, PPP4C, PPP4R2, PPP4R3A, PPP4R3B, PPP5C, PPP6R1, PPRC1, PPT1, PPT2, PPTC7, PPWD1, PQBP1, PRADC1, PRAP1, PRC1, PRCC, PRCP, PRDM10, PRDM11, PRDM2, PRDM4,
PRDX1, PRDX2, PRDX3, PRDX6, PREB, PRELID1, PRELID2, PRELID3A, PREP, PREX1, PRH1, PRICKLE3, PRICKLE4, PRIM1, PRIM2, PRIMA1, PRIMPOL, PRKAA1, PRKAB1, PRKACA, PRKACB, PRKAG1, PRKAR1A, PRKAR2A, PRKCA,
PRKCD, PRKCE, PRKCH, PRKCI, PRKCSH, PRKCZ, PRKD2, PRKDC, PRKN, PRKRA, PRLHR, PRLR, PRMT1, PRMT2, PRMT2IP, PRMT5, PRMT6, PRMT7, PRMT9, PRNP, PROC, PROCA1, PROCR, PRODH2, PROKR1,
PRORP, PROS1, PROSER1, PROSER2, PROSER3, PROX1, PROZ, PRP4K, PRPF18, PRPF19, PRPF3, PRPF38A, PRPF38B, PRPF39, PRPF4, PRPF40A, PRPF40B, PRPF6, PRPF8, PRPS1, PRPS2, PRPSAP1, PRPSAP2, PRR11, PRR13,
PRR14, PRR14L, PRR15, PRR3, PRR36, PRR4, PRR5, PRR7, PRRC2A, PRRC2B, PRRC2C, PRRG1, PRRG2, PRRT1, PRRT1B, PRSS27, PRSS8, PRUNE1, PRXL2A, PRXL2B, PSAP, PSAT1, PSCA, PSD, PSEN1,
PSENEN, PSKH1, PSMA1, PSMA2, PSMA3, PSMA4, PSMA5, PSMA6, PSMA7, PSMB1, PSMB10, PSMB3, PSMB4, PSMB5, PSMB6, PSMB7, PSMB8, PSMB9, PSMC2, PSMC3IP, PSMC4, PSMC6, PSMD11, PSMD12, PSMD14,
PSMD2, PSMD3, PSMD5, PSMD6, PSMD7, PSMD8, PSMD9, PSME1, PSME2, PSME3IP1, PSME4, PSMF1, PSMG1, PSMG2, PSMG3, PSMG4, PSORS1C1, PSPC1, PSPH, PSRC1, PSTK, PTBP1, PTBP3, PTCD1, PTCD2,
PTCD3, PTCH1, PTDSS1, PTDSS2, PTEN, PTER, PTGER4, PTGES2, PTGES3, PTGR2, PTGR3, PTK2, PTK2B, PTK6, PTK7, PTMA, PTMS, PTOV1, PTP4A1, PTP4A2, PTP4A3, PTPA, PTPDC1, PTPN1, PTPN11,
PTPN12, PTPN14, PTPN23, PTPN4, PTPN6, PTPRA, PTPRG, PTPRH, PTPRK, PTPRM, PTPRN, PTPRS, PTRH2, PTRHD1, PTTG1, PTTG1IP, PUF60, PUM1, PUM2, PUM3, PURA, PURB, PURG, PUS1, PUS10,
PUS7L, PVR, PWP1, PWWP2A, PWWP2B, PWWP3A, PXDC1, PXMP2, PXN, PXT1, PXYLP1, PYCR1, PYCR2, PYGL, PYM1, PYROXD1, PYROXD2, PYURF, PYY, QARS1, QDPR, QKI, QNG1, QPCTL, QRICH1,
QRSL1, QSER1, QSOX1, QTGAL, QTRT1, QTRT2, R3HCC1, R3HCC1L, R3HDM2, RAB10, RAB11A, RAB11FIP1, RAB11FIP2, RAB11FIP3, RAB11FIP4, RAB11FIP5, RAB12, RAB13, RAB14, RAB15, RAB17, RAB18, RAB1A, RAB1B, RAB20,
RAB21, RAB22A, RAB24, RAB26, RAB27A, RAB2A, RAB30, RAB31, RAB32, RAB33B, RAB35, RAB3A, RAB3C, RAB3D, RAB3GAP2, RAB3IL1, RAB40C, RAB42, RAB43, RAB4A, RAB5A, RAB5B, RAB5C, RAB5IF, RAB6A,
RAB7A, RAB8A, RAB9A, RABEP1, RABEP2, RABEPK, RABGAP1, RABGAP1L, RABGEF1, RABGGTA, RABGGTB, RABIF, RABL2B, RABL3, RABL6, RACK1, RAD1, RAD17, RAD18, RAD23A, RAD23B, RAD50, RAD51AP2, RAD51C, RAD52,
RAD54B, RAD54L, RAD9A, RAD9B, RADIL, RAF1, RAG1, RALA, RALB, RALBP1, RALGAPA1, RALGAPA2, RALGAPB, RALGDS, RALGPS1, RALGPS2, RALY, RAMAC, RAMP1, RAN, RANBP1, RANBP10, RANBP2, RANBP3, RANBP6,
RANGAP1, RANGRF, RAP1A, RAP1B, RAP1GAP, RAP1GDS1, RAP2A, RAP2B, RAP2C, RAPGEF6, RARA, RARB, RARS1, RARS2, RASA1, RASD1, RASGRF1, RASGRF2, RASL10B, RASL11A, RASL11B, RASSF1, RASSF4, RASSF5, RASSF7,
RB1, RB1CC1, RBAK, RBAK-RBAKDN, RBBP4, RBBP5, RBBP6, RBBP7, RBBP8, RBBP9, RBFOX2, RBIS, RBKS, RBL2, RBM10, RBM12, RBM12B, RBM14, RBM15B, RBM18, RBM19, RBM22, RBM25, RBM26, RBM27,
RBM28, RBM3, RBM33, RBM34, RBM39, RBM4, RBM41, RBM42, RBM45, RBM47, RBM48, RBM4B, RBM5, RBM6, RBM7, RBM8A, RBMS1, RBMX, RBMXL1, RBP4, RBPJ, RBPMS, RBSN, RC3H1, RC3H2,
RCAN1, RCAN3, RCBTB2, RCC1, RCC1L, RCC2, RCCD1, RCE1, RCHY1, RCL1, RCN2, RCOR1, RCOR2, RDH10, RDH11, RDH14, RECK, RECQL5, REEP4, REEP5, REEP6, REL, RELB, RELCH, RELL1,
RELN, RELT, REPS1, RER1, RERE, RESF1, RESP18, RETREG2, RETREG3, RETSAT, REV1, REV3L, REXO2, REXO4, RFC1, RFC2, RFC3, RFC4, RFC5, RFESD, RFFL, RFLNA, RFNG, RFT1, RFWD3
